osteoblastoma
Homo sapiens, Harmonizome dataset DISEASES Text-mining Gene-Disease Association Evidence Scores

Set type: disease
Association: gene-disease associations from automated text-mining of biomedical literature
Measurement: association by text-mining

Genes (52):
ZNF133, ZNRF3, KREMEN1, TUBA1C, USP6, CALD1, TUBB2A, TUBB, SPARC, ATP5F1B, ADCY1, YWHAZ, TMTC1, ULK1, CYS1, PPP1CC, CDH11, THEM4, NHERF1, SERPINA2, ALPG, ALPP, ALPL, PPP1CA, PPP2CA,
SP7, CD2, MAP1LC3B, PTGS2, IBSP, PLA2G4A, MN1, ERN1, AXIN1, BGLAP, ATIC, HSPA8, TES, SPP1, ARSH, SDC1, CLDN1, CLDN7, SOX9, EZR, TP53, VIM, DDIT3, PTGS1, RUNX2,
CDH2, SMAD2
